Organism: Homo sapiens
Source: TFLink, small- and large-scale evidence (part 1 of 4)

Targets (11797):
NGLY1, TBC1D14, SQOR, ATP1B3, RAB39A, MAB21L3, TRIP4, KIF13A, ATRAID, ZNF608, MMP14, CXADR, TMEM120B, ZNF526, DSE, FOXO4, GINS1, ZBED11, H2AC21, MGAT4A, TRMO, POLD2, CCDC154, RAB17, BGN,
RFC5, FOXN2, SIN3A, ZDHHC5, RNF149, CYGB, RBM15B, TRIM39, WSCD1, OXTR, PLOD2, ZNF334, TBC1D10B, ENO2, CCDC142, SNRPA, PROKR1, DNAJC2, PIPOX, CHURC1-FNTB, TRIM34, EMSY, VPS72, VPS9D1, ADAMTSL2,
SPAG5, PQBP1, IQGAP3, PANK1, AGL, TEC, DDX55, GMFG, OTUD7A, SSRP1, DTNA, PDLIM2, POLDIP2, SLC44A1, CALB2, NOP2, TMEM70, CD24, VANGL1, TWSG1, SKA3, INTS15, IMMT, EEF2K, DCAF8,
SAP30BP, SORBS1, ZSCAN31, STK17A, TSGA10, FAAH2, MRPS28, VMA21, SNRPE, FDXACB1, ATG4B, WDR70, MAP1A, SPA17, SARS2, IMPA1, PIGP, ARL16, MC5R, AZIN1, GLA, FOXB1, KIZ, NECTIN1, PTPRU,
C8A, PRICKLE1, SLC5A10, TSR3, DUSP8, CYYR1, ANKRD53, LCAT, ADH6, HGSNAT, C6, TNRC6C, CPSF6, TLE1, SPATA1, MED23, FBXO42, CEP295NL, SLC22A23, FAM120A, LRIG1, MIOX, KDM8, CCNL2, DPY19L4,
USF1, PXK, PRSS12, TENT5B, SON, PPIL2, FAM168A, ITGA1, NAT10, IL4I1, PRR11, HIRA, DPM2, GPATCH3, LSM6, BPGM, CDKN2AIP, N4BP3, SLC41A1, GTF2F2, FKBP5, ESF1, C19orf38, MTDH, MTG1,
ZNF10, EEIG1, MYO1C, LAYN, IL17RC, MET, ACVR1B, C1QBP, ENTPD5, LRRTM3, IL32, DOCK3, ATP2A2, PPP2CB, MAML3, NGEF, ADM2, COA1, PXMP2, PWWP2A, PLSCR1, YEATS2, IL17RE, TRIM35, CDK5RAP2,
ANP32E, P2RX7, NKX6-3, NSMCE3, ZNF696, WDR11, SRGAP3, SCYL3, PPP1R18, MELK, PUS10, NDUFAF1, STK32A, AARSD1, RPS23, TKFC, NDUFA8, LGALS3BP, RNF123, RBM15, SH2D4A, MEGF9, WRAP53, MATN2, RSL24D1,
VRK3, SNX25, ZNF655, BIVM, YTHDF1, LIME1, DDX17, ZW10, H2BC13, ZNF433, ITGA6, FRMD8, TMEM215, TRAPPC3, SULT2A1, HACE1, SPRY3, RNF6, C9orf78, DENND6B, EHD3, B9D1, ZBTB9, CPLANE2, MCHR1,
PRMT1, LRATD2, PDXP, NUP155, PITX1, EPRS1, ZNF771, SNX31, YBEY, PATZ1, PSAT1, CAB39L, MAPK8, AMN1, ZNF687, GPKOW, RABL6, CRKL, BBS1, RNASEH2C, MICOS10-NBL1, HYAL1, SP4, BLOC1S5, MAP3K20,
ZNF91, EXT2, KIF18B, USH1G, EIF3B, CD274, RNF186, RNF183, TBCK, HIVEP3, CYFIP2, RGS2, NDUFB9, ELAC2, EMC2, ZBTB24, GAL3ST1, CIMIP2B, HBP1, SLFN12, SMIM19, PES1, PPP1R3C, TESMIN, LRP3,
FMNL2, KLHL32, MEGF10, TCP11, NCBP3, PDZK1, EXOC3L4, UBN1, SNRPA1, CDC14A, SOX9, LCN8, BGLAP, RPGR, COMTD1, RASA2, TNFSF10, DCXR, RBM4B, STX1A, STK32C, BCCIP, CMTM8, SEC22A, TFB1M,
WDR53, VCP, NOTUM, ZNF692, TMEM25, LRRC75B, TUBE1, ZMAT3, CCNL1, FBXL19, CCDC40, ACBD5, ETNK2, FDFT1, DISP1, NOL10, NDUFA2, OTX1, LY6G6E, GOLT1B, LDLRAP1, AMOTL1, DYM, CRTC1, ZNF322,
TCF4, DPYSL3, UQCC1, TAPBP, COCH, ETFB, LIMK1, KANK4, DVL2, CFAP263, ZNF57, KLC4, CCDC181, KRT16, H2BC5, CSTF3, ELOF1, MX1, DNMT1, CDC50A, POM121L2, MYO15A, POLR2I, FOXN3, RSPO2,
HAUS1, SMIM14, TLCD4, HERPUD1, TCEAL8, SEL1L2, PALB2, WIPF3, LSM12, TCP1, LRFN3, IZUMO4, SGSM3, RNASE11, ATP5MJ, APOBEC3G, JMJD8, DOC2A, NDUFA6, LIFR, TTYH2, FAM13B, MAP3K14, CCNF, GRWD1,
GCFC2, PRMT9, RNASEK, CIPC, CKS1B, SULF2, PDE4DIP, PHETA1, GFM2, SACK1G, FBXO28, HNRNPH1, KDR, ARHGEF9, CRIPT, CD163L1, ZSCAN29, KRABD2, RAB3GAP1, VKORC1L1, BRICD5, KRT7, PAXBP1, DUSP29, RPS26,
VAMP4, NGFR, HTATSF1, TIMM21, MRPL13, SPOUT1, MSL1, LHFPL4, MINPP1, PRKAR1A, CTBS, COPRS, CCL2, TPR, LIN52, TULP3, RANGRF, XPO6, ARL8A, ERCC8, ZNF490, METTL16, OCIAD1, PSMC3IP, ASH2L,
COA7, ATF3, PLS3, ARL6IP5, TRMT10C, H6PD, CIAPIN1, DEPDC1, SULF1, TCP11L1, DDHD2, AZI2, C12orf43, DOHH, C1orf94, CLBA1, RCE1, DUSP28, PSTPIP1, ENOX1, TMEM185A, PDCD6, ZNF773, FOXD3, GPRC5A,
SPEF1, SLC25A28, PWWP2B, ENTREP3, SKP2, CFAP53, DAG1, GAD2, RAB11FIP2, SUPT5H, FMC1, USP40, PIAS2, PPIF, GCLM, THSD7A, TBC1D22A, NOPCHAP1, PAIP1, MRPL17, SLX9, MAP3K9, UHMK1, ZBTB45, SHISA5,
SKP1, BUB1B, PINK1, ADNP, POLR2A, SLC34A3, PDCL2, PDZD2, CCZ1B, DCP1B, TJAP1, GDNF, LCN10, RALGPS1, PPP1R3E, GPX3, ESRRB, EBAG9, CLPTM1, ZNF449, RXRG, MOCOS, SMARCAL1, SOCS4, NLN,
ZNF653, SPATA6L, BCL7B, BANK1, GRINA, PAK1IP1, TMEM170B, SUPT16H, CCR10, SLC19A1, SOS1, SLC35F1, TAF5L, TEAD1, PSMD2, HRC, LRRC8E, RALGDS, FAM13C, GATB, MSH3, PRORP, COL16A1, TMEM183A, APEX1,
LSM8, ZER1, ESPL1, ACD, CPLANE1, PURB, C11orf96, FAHD2B, AIRIM, SS18, JADE1, RAB20, FAM133A, MLNR, MORF4L1, CEP350, GSTA3, PEBP1, HCFC1R1, ARRB1, CENPH, LTBR, NDUFA3, ARNT, SLX4IP,
UBE4B, DCAF7, KRTAP5-7, ZNF799, GGA1, BROX, GABRA5, H2AJ, TM9SF4, MYOM3, PEG3, PLCXD2, ME1, CHMP4B, ZNF484, ABAT, BCL2L1, ESAM, NR1D1, PLEKHA6, TRUB2, TOP1, H2BC11, CALM3, RAPGEF2,
AKAP3, ZNF814, MED20, POLD3, GPR158, OMA1, ADAM33, CDV3, PML, GJA9, GPM6A, SUMO1, MAP4K4, PTPN23, RBM34, ETFDH, DTX3L, MICU2, C1orf210, ULK2, BAX, PSMD5, NAGA, TRIM8, CSTA,
DR1, TBCD, SNRPF, SCUBE1, RACGAP1, SIPA1L1, SCN3A, RAVER2, CDK15, S100A16, LIN7B, TUBB2A, GPN3, VOPP1, NAA15, DPH7, SORL1, DAZAP2, ZBTB8B, UBA7, UNC79, NECAP2, BTBD9, CENPQ, GDI1,
HAPLN4, SLC39A8, RALGPS2, FAU, TRAPPC14, MACROD2, ID4, OTULIN, VIP, ZBED6, NCBP1, STAT6, NEK11, DENND1C, SLC35G1, HMGCS1, BEND3, USP14, TSR1, SMAP2, FBF1, SLC25A42, EFCAB14, TMSB4X, PCMTD2,
ADAT2, PRRC2C, FDPS, ARL2BP, TRUB1, LRRC8B, FCGRT, SCG3, CLTRN, CRYZL1, HINFP, NDST1, SPIN3, RPS17, PROK2, CPT1A, ABHD3, CSNK1E, PPP2R3B, CDPF1, SNRNP35, MSLN, NABP2, UBR2, PUS7,
DTYMK, CDHR3, FBXL9P, GATA6, POLE, PSMB4, MARCHF7, ASPHD1, ECHDC2, PGAP2, MACF1, C4BPA, INPP5K, IL12B, KCNA3, CENPT, ZBED1, P2RY6, PISD, RCOR2, CCDC32, PFDN2, SLC11A2, IFT56, AK6,
PRMT5, PPIC, AMZ2, SACM1L, EIF2B1, CCDC30, AXL, ZNF232, FADS6, GDAP1L1, NDC80, TSNARE1, DGCR6L, GOLM2, LSM7, OSMR, FARP2, SLC7A6, DNAI1, NDEL1, CCDC12, HIC1, FUT8, MTPAP, SCAMP1,
HSD11B1L, TRAP1, CDC7, TCTA, MTMR1, GFOD1, RAP2B, NPR1, VRK1, ZNF213, PCYT2, ACAA2, SDSL, ZNF513, SUSD4, FASN, RAB7A, RNF41, PSRC1, KCNJ2, TMEM106B, NUDT4B, MOCS3, VPS37D, GAREM2,
TBC1D19, WBP2, PEX7, DAXX, PFN2, GATAD2B, UBE2Q2, ELP2, RPS28, VPS39, TBCB, SLC51A, PRELID1, LINGO1, S100A1, MAPK14, SLC38A7, BIN1, C8B, TSPOAP1, LDHD, SRRM1, SLC2A4, SF3B2, C1QL3,
TSTD3P, KDM3A, ZNF837, HIBADH, ANKRD34B, LTBP3, ZNF786, OCEL1, AKIP1, ISOC1, STARD10, C6orf136, NRXN2, KMT2E, H2AC12, TGIF1, ANKRD39, WASHC2C, ANXA2, PTDSS2, FKBP2, SMPD4, CEP76, CCDC107, SLC41A2,
ACAT2, TXNDC9, ZNF76, ADA2, DLX5, PCGF6, EML4, KIAA0753, COA4, ATP6V0C, HTT, KMT2C, EXOSC6, KLF11, GAN, PTMA, EEPD1, GRID2, HMG20A, SEMA3B, GPT, USP37, MGST1, ARHGAP21, AOPEP,
TOM1, SMG6, CTDNEP1, MDFI, RGS12, ZNF623, NEDD1, RNF19B, SNF8, ADGRA2, NAGLU, FGF8, FBXW7, TRIP6, RBKS, RILP, PDLIM1, FCHO2, ABHD11, MPDZ, ZNF549, CCDC47, MTRFR, FGF17, EMP3,
KCNS1, PPP3CC, BRSK2, FAM171B, KDM1A, SKA1, SLC17A9, CACNA1H, TP53I3, NLE1, BUD23, KLF15, RBFA, APOE, ZNF106, RPL5, ANO7, PLK1, TXN2, TMEM135, MFSD6, SLC52A3, LONP2, HMGCS2, SRP68,
HEXIM1, CTDSPL2, LPCAT4, GNL1, PLEKHM3, VEZT, ADCY9, INTS10, NEMP2, PRKCI, HOOK1, SLC17A8, WBP1, CD22, ASIC3, ZNF527, SLC2A2, CSAD, OSBPL1A, ARHGEF12, TIGAR, RAPGEF1, KDM7A, XRN1, CAMSAP2,
PIP4P1, CHN2, DMRTA1, OAS1, POLN, HHEX, ZEB2, INIP, ANP32B, GTPBP6, IL11RA, ZFHX3, ASPDH, VWA1, ITPRIPL2, PIGN, PPP2R5C, LYVE1, HOXD13, RBFOX1, MRPS9, LGR4, NCAPG, TLCD2, SLC25A20,
ZAP70, AKIRIN2, IER5L, ZDHHC12, CDKN1C, EPHX2, STPG2, HEXD, DPCD, SRSF3, SGMS1, ARL2, MED1, SCN9A, TMED2, METTL2B, SEC23A, PRICKLE4, TAMALIN, DNAJC25-GNG10, ANK2, ADGRL4, SYNDIG1L, HADHA, PSMD4,
MRPS31, PHF13, RIPK4, METTL22, CLPX, FAM156A, CDK17, CANX, LZIC, RNF167, ZNF528, PPFIA1, CLPP, RIC8A, GLOD4, CFAP46, MNAT1, ARMCX6, PSMD8, SEPTIN9, C1orf74, CDC42EP1, ZCCHC4, TAF6, NLGN2,
CASP8, FOXP2, CAMK1G, CUL2, MORN5, ANKUB1, PCBD1, PBX3, PRCP, FNDC3A, GAS2, NCDN, MRPS5, TMEM177, UBE2A, APOL2, RANBP1, EPB41L4A, SYS1-DBNDD2, UPF3B, RABIF, R3HCC1, EPO, SIDT2, CLNS1A,
CEP120, ANKRD46, ENDOD1, PGM2, TYROBP, RIT1, RHOA, ASPNAT, LMF2, BLOC1S5-TXNDC5, POR, DDX23, SPOCD1, G6PD, SLC38A9, TGDS, CCNB1, KPTN, TMEM170A, MTA2, GASK1B, KRTCAP2, UBE2E3, ZNF354A, F2RL1,
SHROOM2, UHRF2, CYP26B1, SPCS1, RAB11FIP3, KANSL3, CYP8B1, OARD1, MISFA, PKHD1L1, ADPRH, SLC31A2, SCP2, PSG8, CYP2R1, CNOT7, ASB1, UBE2J1, ENSA, ZNF580, ANKRD50, HNRNPC, SNAP29, WFS1, CCM2L,
PPP1R3A, NAMPT, PFKM, MOB3C, ABLIM2, CLCF1, CHCHD10, SLC38A5, ZNF710, EML3, TP63, UBE2V2, UBE2H, KCMF1, MPI, AAMP, RAD51C, PACC1, ABCC9, TMEM132A, KCTD17, ANKS3, NEURL2, NPHP3, PDCL3,
TMEM217, SNRPB, INKA1, PARK7, ARHGAP10, H2BC12, OGA, KIF15, SERPINF1, C6orf89, GOLGA7B, BAG5, MACO1, APPBP2, UBE2L3, PGM1, NIPA2, MRPS14, PTPN6, METTL15, SMIM7, CDS2, ATAD3B, TCERG1L, ALPP,
SRSF6, BAZ1B, ETS1, SLC26A2, EIF1AD, TMPRSS3, FAM177A1, MTTP, MAZ, MAIP1, P4HA2, SCOC, TSPAN19, BMP2, NR2F2, COX7B, SMAP1, RNF121, MTERF4, RNF113A, CLGN, N4BP1, LRIG3, OXSM, MKS1,
PRDM15, FAM107B, UBQLN2, FAM107A, ARSF, CRTAP, P2RY2, SPATC1L, MTHFD2, SNX22, GRIK3, ZNF24, GGT1, ABCA4, C7orf25, NYNRIN, SEPTIN1, COASY, IL11, SETD9, PRKCA, EIF3H, DRAM1, GFPT2, TWF2,
SAMD8, CAPZA2, ZNF613, TBC1D12, ACTR5, YWHAE, SLC4A11, TMEM253, MTMR12, AFF3, LARP6, COMMD3-BMI1, USP34, VDR, SLC20A1, ALG9, CYP20A1, NSUN6, NUP93, ADAMTS16, RSRC1, FCGR2A, PNKD, SHMT1, GIGYF2,
PNPLA7, CREG2, GARNL3, HVCN1, CYBC1, HSD17B12, CNKSR1, SKIC8, CRIP1, ATE1, EMC1, TNFRSF19, ADAM22, SASS6, SLC7A6OS, SLC25A5, ZNF670-ZNF695, CEP41, FITM2, PLEKHN1, DNA2, MRPS33, SNAI3, CELF6, PPP2R1A,
AIFM2, CNTD1, FAM135A, MPLKIP, TTLL11, CDON, MRPL38, RAD51, ZNF416, TSEN54, FRMPD1, MRPL41, ACTR6, STARD3, ITGB3BP, EDEM1, WBP1L, HNRNPL, DOCK1, RAB24, NDUFB11, NRIP1, EI24, MXI1, HNRNPUL2-BSCL2,
OTX2, EXOC7, PROSER1, LBR, ZRANB2, RHBDF1, TBC1D7, ITPR2, ARID5B, HMX3, PRNP, ZNF264, IGF2BP2, SPAG1, HGS, PTPRZ1, CCBE1, MMP15, RWDD2B, GULP1, KDM4D, SPOCK2, SNX29, OPRM1, UTP18,
ANKRD1, CNNM2, ZNF362, CPD, GDPD5, RABGGTB, PET117, KREMEN2, GNAS, PRPF40B, SF3B4, ZNF805, CIT, CXCL8, CARD10, RXRA, SYDE2, MTA3, ADAMTSL5, HNF1A, NFYC, TFB2M, C2CD3, ACP3, RTL10,
RAP1GAP, CLN3, C16orf86, GKAP1, MVB12A, GPR21, EIF4E2, SNAP91, ATP6V0E2, TEX15, ARPC1A, INSIG2, STEAP3, POC1B, NEUROG1, CHST6, VPS13C, PRC1, MMP20, CHRD, NUCLEOLIN, IGFBP3, TPST2, BCL9L, HNRNPD,
CGN, GPLD1, DNAJC16, PTK7, SPACA9, KHK, FBXO25, CDH22, YBX1, KANK2, SMARCE1, KYAT1, HTRA3, ARFGAP1, DISC1, IRF2BP2, ZC3H11A, ZNF615, CCSER2, GADD45A, CCT6B, CYP1A1, PKP3, MICU3, CUX2,
ASF1B, AHCYL2, TUBGCP5, PLCB1, IGFBP4, CYP2S1, CDK19, ATP7A, CYP4V2, ZNF394, BMAL1, DOLK, GAB2, CHD8, RIBC1, ATP13A5, PPP1R26, AGFG1, RAB3C, TUT7, CELF2, TMEM181, NFASC, RCC1L, HOMER1,
CAPRIN1, LAMB2, LRRCC1, GPR180, CDK11B, TRAF1, ZNF280D, BLOC1S6, POGLUT2, GK5, ESYT2, TXNL4A, PIK3CD, GGT7, DIS3, KDM4A, SEC14L2, ATP13A4, SIRAL2, ZNF652, IDI1, BLMH, RHOD, FKSG59, FANCE,
BOLA3, SCAPER, SUGT1, MEMO1, GNMT, AJUBA, ITGA9, PIM1, AGPAT5, PLSCR3, LRRC14, SRM, GINS3, CROCC, ZNHIT6, TMEM268, TRAPPC2L, PPP2R1B, PRDM8, MGAT5, ADAMTS7, SOAT2, RPS3, AMOTL2, DYNLL1,
LMAN2L, POMGNT1, SF3A2, GPR27, ZFP14, PPP1R13B, MRM1, DAB2, PLEKHG6, RGS5, SLCO5A1, CBX1, ZBTB42, KCTD2, ZNF557, DQX1, RBM8A, COTL1, SUGP1, DRC8, GEMIN5, ARHGAP17, UPF1, FAM174B, HDAC5,
TAF8, MLST8, FAM81B, MBD6, SLC25A35, ZNF451, NR1H3, PCIF1, TESK2, DUSP12, TOGARAM1, SARAF, ATPSCKMT, DEDD2, OR8S1, TBPL1, VCPIP1, CDC6, TRAM2, NIPAL2, CD99L2, MYO7A, H2BC4, LDLR, TARS2,
HDAC2, DCTPP1, GSN, UBE2Z, CCP110, STRA6, IL18R1, TMEM214, LRRC47, SNX33, E2F1, HEATR4, GRK2, LEPROTL1, MAP2K2, RASSF6, NUSAP1, BCAR3, NCMAP, FURIN, SNX8, EPS15, IFFO1, ZNF415, KHDRBS3,
NPC1L1, TDRD10, RNF217, SULT2B1, VTI1A, SF3B1, HNF1B, BDH1, ZC3H14, RPS13, SHISA6, DNAI7, SLC2A6, ZNF48, TTC33, ENO1, RWDD1, CNOT3, WAPL, GATD3, SETD2, EHMT2, SGK3, ACADVL, QNG1,
PRPS2, MRPL30, SLC6A9, AEN, CCDC70, ZKSCAN2, PGBD2, ADSS2, NDUFA13, DTX4, CHRNA3, HIRIP3, LRTM1, DKFZp434P228, WRAP73, CCDC38, AP3M1, NDUFA5, ZNF610, MED8, ATP5MC1, HAUS4, OSBPL8, PPP1R15A, MESP1,
IER5, AKR1D1, NOP56, ADRA1D, RIPOR1, CORO7, ATG4A, RBP1, TXNRD2, CHCHD7, SLC38A8, SPINK1, ULBP3, KIAA1586, LMNTD1, PTCD1, PLCXD1, KIF4A, RPL13, PMEL, SHROOM1, C3orf52, ARHGAP11A, SDK1, ANAPC1,
POLR1H, F2, GNG3, PPP1R9A, PCBP2, GNL3, TSC22D4, TMEM40, UBE2O, RNF146, SDHAF1, CBLN2, EEF1B2, MORC3, FAM78B, FTO, PRPF40A, PYROXD2, COL25A1, MLPH, RIPPLY1, SAXO4, TSPYL2, CFAP69, TINF2,
GJC2, ZNF747, CDK14, CYP4F2, MIF4GD, FBXO6, EPS15L1, EIF4A3, LEPR, BKGD, SLC9A8, MPZL1, LSM5, GAPDH, SUPT7L, VPS53, CCDC92, CNOT2, PSME2, HIGD2B, ASTN2, KHDRBS1, PLXND1, NR1D2, SPON2,
CHD6, NME4, ITGA2B, TFAP4, ARHGAP32, TSPAN5, BMF, IPO4, SNRPN, WDR89, CYP2U1, BLOC1S2, EEF1AKMT4-ECE2, SEC22B, TNIP1, RPAP3, ZNF101, ANGEL1, NLRC4, AXIN1, CABIN1, CNOT6L, GATAD2A, RUMY1, REN,
C5orf63, ELF2, RGS8, SERINC4, MYLK3, VDAC3, LHFPL6, ABHD16A, NCBP2AS2, STN1, DIRAS1, ATRN, RNF31, NEXMIF, USP10, B3GALT5, DMWD, CWC25, DISP2, COL1A1, CTDP1, TADA2B, NCKAP5L, RCHY1, ACTN3,
GCNT2, SMPD2, TIMELESS, B3GALT6, STPG3, CCNG2, GJC1, ZNF136, TBXT, NHLRC4, MANEA, PTPN2, NBPF9, GTF2A1, GALNS, TRABD2B, RASSF2, GAREM1, MED15, MAD2L2, PARP12, TMEM203, NOL8, ZIC1, GLTP,
TIMP2, SWSAP1, GOLT1A, EFNA2, C2orf69, RTN4RL1, P3H1, SMIM10L2A, MRPL48, RAB2B, MCCC2, ZNF529, ALKBH3, TXN, DMGDH, TMEM182, PLEKHD1, JMJD4, INTS7, BAG2, TMEM127, MED12L, DAGLB, SEZ6L, C11orf97,
UROS, ARF1, MICAL2, CCNYL1, SLC35B2, NIPSNAP2, KNOP1, RNF7, ZMYM2, ITPKC, FNTB, ASB2, TMEM14B, ZC3H4, ARHGEF3, COPB2, TMBIM6, SHOX2, NREP, HDAC6, CLDN11, TRIO, SPMIP10, MSH5, QRICH1,
DRC3, ZNF343, PDS5B, PLEKHJ1, MEF2B, RAB11FIP5, FAM219A, TSPAN4, AMIGO2, TBL1X, CPTP, BLCAP, CYB5D1, DDX6, MRI1, SDHB, SESN3, DEXI, BMP8A, RBM14, UBFD1, PGLYRP2, CCDC91, NDUFV1, ARHGAP1,
SHLD3, COQ8A, FOSB, RARB, SNAPIN, PWWP3A, TOMM20L, FAM24B, SIK2, GPN1, HDAC4, ZNF41, ACSL3, CLCN7, RHOU, SLC25A24, C1GALT1, PHF8, SOCS1, ANKHD1-EIF4EBP3, PIGL, ZBTB5, LOC441493, CHCHD2, ZDHHC18,
CCDC71L, ZNF202, TRMT1L, ZNF579, LGI4, NDRG2, CCDC43, DRC7, ABR, SH2B3, C6orf52, TMED1, TRMT112, CENPP, PLAAT3, RPL37A, AMMECR1L, CXXC4, ZNF738, RSBN1L, TUBB2B, TSEN34, PPM1H, RAB12, EGR2,
USP28, ING2, BSN, SPARC, HNRNPR, RFLNA, ATIC, RPS24, ECHDC1, PYROXD1, GRM2, AUH, SCAND1, ZDHHC6, KIF3A, NDFIP2, CYP17A1, SPHK1, CELF4, NEK10, ZDHHC20, LYZ, LRFN2, EFHB, NINJ2,
FOXQ1, STK11IP, PLCB3, CRIPTO, ASL, SLIT2, ODR4, HEBP1, MSTO1, MYEOV, PEX11A, KIF3B, ERH, ATXN7L3B, TBCC, FOS, ARL2-SNX15, MAU2, IFT140, SNIP1, ACADL, RAI1, COL9A2, RNF24, AFF4,
PRR27, DKK1, PNPLA8, ANKRD18B, SDK2, SLC26A1, FPR1, RNF145, ST6GAL1, IKBIP, DRC12, GEM, ERLEC1, CACNA1D, NPHP1, DHRSX, POU2AF1, C1orf116, RAB32, MED25, FAM53C, EIF1, IL17D, CYP51A1, TBX20,
TMEM255A, TMEM79, NF2, AGTR1, ITSN1, SEC23IP, PPM1B, NUP37, HMGB1, ELOC, SEMA4C, CA9, BPHL, ARG2, ARHGAP18, PCNX1, TRIQK, PPP1R37, GPHRB, COL9A3, NDE1, ARPC2, CA7, SELENOS, MPND,
CCL28, GCGR, ZNF514, SNURF, TOGARAM2, MMACHC, CAMKMT, HAPLN1, PLD1, DMTF1, LETMD1, TDP1, UQCRC1, TDRP, MAP3K1, CFAP99, POLR2J, TAFA5, CDC40, ELOB, LRRC46, CD47, CHSY3, PRKACA, ATP5MC3,
ZBTB4, ARHGEF7, DACT3, SHISAL2A, NOP14, TATDN1, INHBE, TMEM143, NQO2, PARP3, SPMIP4, NCOA2, GTF2A2, MAP3K21, COLGALT1, NDUFAB1, TIMM10, RASGRP1, EXTL3, MOB1B, UBAC1, AP1G1, NDUFB2, RTEL1-TNFRSF6B, METTL18,
HNRNPK, COL4A1, ANKZF1, ZBED8, PYCR1, RFC4, BTBD3, RETREG2, TAF10, SERTAD3, ADM, NAT8, GSTCD, TRIM41, PROCR, HOXB8, CAPN15, RBBP5, CDKN1B, FYCO1, SLC4A5, MYO3A, EPHA5, MICALL2, ECPAS,
SAV1, ALDH3A2, CFAP119, ZNF107, MTF1, TMEM128, SNAPC4, SH3GL1, GOLIM4, UNC5B, FMNL1, LRAT, RBBP4, GID8, SEMA3C, VAPB, GNG5, ADORA2A, TRBV30, TOX, EPHB4, NEGR1, DCBLD2, PHF5A, ZNF329,
PVALEF, PBK, RESF1, FIP1L1, ZNF146, LMO1, GHRL, MRPS18A, AKR1E2, TREH, HMMR, KNG1, HCFC1, PRMT2, GRAMD4, CDK5R1, SFXN1, SLC6A2, CLOCK, ZBTB33, MBOAT1, WASHC5, TKT, AHSG, ZNF496,
SRSF12, FAT1, LRG1, ODAM, MTMR4, ASAH1, PSMA7, TRABD2A, PSMD7, SYN2, SARNP, HOOK3, MCFD2, ZNF830, HOXA6, SOX5, CEP72, ABCG1, PDXK, PFKL, CNOT6, RPS2, VBP1, ART5, PLEKHF1,
SLC25A11, EBPL, ELAPOR1, VGLL2, SMC2, ABL1, CTNNA1, TLCD3A, EGFR, SLC26A6, HTR7, PAPSS2, SP1, DHPS, NUDC, DHTKD1, RPN2, SLC9B1, GOLGA2, C15orf61, VGLL4, LARGE2, DCLK1, ZBTB39, POMK,
YWHAB, CSGALNACT2, PPP1CA, PEX13, EXOSC2, ARMH2, SKA2, RUFY4, MIEF1, ZFP36L1, MBD2, KCTD13, PPP1R42, CATSPERQ, OCRL, KLF7, POC1A, EVC, ATP5MF, ZNF878, STK24, UIMC1, ILRUN, UQCRHL, RBM10,
PRKAB1, VMAC, ARB2A, ADAM29, NEIL3, INPP1, ORAI1, ZNF160, MTERF3, NDUFAF8, HLTF, GOLGA5, SLC67A1, SLC36A1, ANKRD49, COX14, GABARAPL1, CFAP276, TIMM13, B3GNT7, HNRNPU, WDR1, SRP54, JUNB, CCDC149,
TENT5A, SMG1, GOSR1, ASCC2, SNX24, RC3H1, NLK, PTRHD1, MTCH1, SYNPO2, SH3BGRL3, SCO1, YBX3, PI4K2B, LLGL2, NCKIPSD, BLTP3A, KATNA1, AFP, ZNF853, TNFRSF21, PHLDB1, SH3BP4, BIK, THAP6,
MRTO4, ACKR2, H2AC14, ACTMAP, RPS4X, KCNC1, GLB1L, TNKS, AFTPH, KIFC2, NEMP1, LDAH, PLAC8, HYOU1, KAT2A, SNX2, SIRT5, TRIM67, UBQLN4, FANCC, TNFAIP3, CCDC86, DSC2, DCUN1D5, DGKA,
HUWE1, SLC39A14, EZR, SHANK3, RNF144B, TRMT1, GTPBP10, ULK3, ATL1, KIAA1549, DDX42, HOXA2, ZNF2, COLEC11, CSNK2A3, BRD3OS, FKBP7, PRTG, DBNL, DIP2A, MAGI1, SRFBP1, TAF15, SYNJ2, RHBDD1,
APOL6, TIGD5, KRTAP2-3, NXPH1, CHST12, MED13L, PGBD4, NAXE, KLF3, WIPI1, NETO2, BTBD10, ARHGAP40, SARDH, NCAM2, DTNB, TNFRSF10B, RRN3, C1orf105, KIAA1191, HBQ1, LRRC59, PHYHIPL, LHX6, PAPOLA,
IGLV1-40, OTULINL, KDM6A, KLF5, CSNK2A1, SMG7, NR2E1, MPP3, ZNF282, IFT88, PFKFB2, FEN1, HES4, ECE2, TMCC3, FSD1L, MAP6, ITPK1, CST9, C1QL1, AP3D1, PBRM1, ISM2, SRPK1, PARP4,
PFAS, CGNL1, HMG20B, JADE3, TLE2, STRADB, DLK2, CEP89, TRAPPC4, DENND3, EPB41L1, RAB42, MICB, APOH, BRIX1, NPRL3, VIPR1, PCDHB2, NAB1, EPN2, NLRP1, CFAP45, SZT2, ZNF141, ACOX1,
NAPG, LRRC2, FGFRL1, CIP2A, LHFPL5, POLDIP3, SGK1, GOLPH3, RUNDC3B, MAP4K5, SIAH2, C4orf33, SYNJ2BP-COX16, SLC7A11, TAPT1, GDF15, PIGG, TOR4A, ZNF691, LCP2, CDH24, LGALS12, DGCR8, SVIP, MARCHF3,
ITFG2, NFIA, GNG4, RNF166, LIMS2, BCR, NEDD4L, TRMT61A, UPP2, PRDX1, AARS1, EVPLL, POU2F3, MYO1B, CDR2L, TYMP, PIK3CB, COPZ1, STKLD1, RPSA, P4HA1, TIPE2, LGALS8, PRM2, SART1,
SLC30A7, RNF20, DDX3X, TNFRSF12A, APOO, PAPOLG, AKR1A1, DPH6, OTUB2, SSBP3, EML1, GNB1L, PPIL6, ETV2, FLOT1, TMEM161B, CWC27, RPS3A, SAMD11, SLC25A39, LIN9, CAND1, REP15, COA3, ESCO1,
FAM53B, SETD5, NR2C1, AKR1C1, GABARAP, TMC6, TMCC2, TMPO, FNIP1, SCRIB, TRIM74, BCL6, MRRF, ADTRP, FAM13A, PTGES2, COL7A1, DVL3, KPNA2, RTL8C, LAMA2, EXOSC9, ARHGEF2, HSPB1, SGTA,
ZFYVE21, CAP1, ADSS1, SEPTIN11, CXCR5, FUT5, IMPACT, MTERF2, DNAJC7, TBCCD1, KIAA1614, BMERB1, UBALD1, SORBS2, ZCCHC10, RAB13, TPGS1, PHTF2, JPH2, GABBR1, RXFP4, CNN1, SUN3, IFT43, METRNL,
DCTN1, BATF3, CDK13, NTRK1, GCLC, RAPGEF3, RBM28, MOGAT3, ELOVL1, DPY19L1, ESRP1, ATP6V0A2, GALNT17, TPRG1L, FRAT1, UNC50, POP7, ZNHIT2, PLPPR1, EGFL7, TCEANC, CCDC120, HDHD3, PPP2R3A, CDIP1,
SEPTIN2, GPR143, ZNF32, NSMCE4A, TRIM69, RANBP6, FBXO46, PHKB, SLC20A2, TRAM1, ZBTB40, LRRC20, ABRAXAS1, PDE6B, CD70, CDKN1A, CRIM1, AHCTF1, PGP, RBL1, TRAV38-2DV8, SRRM2, MDC1, FRMD6, C21orf91,
LRRC8A, A1BG, ADAMTS18, SLC48A1, STAP2, EDC3, PCLO, ZKSCAN1, RMP64, SAMM50, SCAMP4, PAK4, GRB14, FXR1, NXT2, WDR31, SDCBP, HAMP, APRT, DEPP1, PSMA6, ORM2, DAAM1, NUS1, ARMC7,
AVPR1B, PPIA, THAP11, UGGT2, OXCT1, RND2, NBN, MAPK1, TRIB1, NDUFA12, RPL4, BHLHA15, PFDN4, UBR4, KLLN, ALDOC, HMGB3, LRP4, DTWD1, PRR18, SP8, THEM4, MYL6, TLE5, CFAP20,
ZNF703, EPB41L2, PCNT, CD46, C18orf32, AGK, TMED10, EFCAB13, PAQR4, REEP3, FBXL16, ANXA5, OR51B5, POLR3K, PLSCR4, DLX1, DHRS2, RAB4A, ST3GAL2, SCML4, AHRR, MICOS10, SHPRH, UBE2N, KCNN2,
NXN, NIT1, ING5, MTFR1L, RTN4IP1, DNAH1, PRPSAP2, PYCR2, MED29, COX5A, MRPL9, RARRES2, ANTXR1, PHKA1, S1PR2, MNT, RUFY1, TMC7, TWF1, AKTIP, TMEM131L, PRIM1, HADH, PALM3, CACYBP,
TICAM2, SCYL1, GPBP1L1, ZSWIM2, MANF, SLC39A7, ATP5PF, CCDC124, MAN2C1, PRRG4, LANCL1, BTG1, DACT1, MAP2, PKM, CTSE, PIGC, ZFAND5, MON1A, FUBP3, NELFE, SQSTM1, RAB26, GPAA1, MASTL,
F11R, SMC4, ZNF26, MTUS1, UCHL5, EXOC1, APOBEC3B, MACROD1, TIMM29, SLC25A40, CFAP418, KLF13, RRP8, SLC5A2, HAVCR2, USP31, ZNF274, IDNK, WWOX, CREB3L2, ZNF460, G6PC3, MTCP1, AFDN, LSM11,
FKBP14, ZMAT5, SMAD5, ZDHHC7, PKN1, COA6, ASAH2B, VCL, COX15, FERMT3, CUTA, EIF4G2, PDP1, KRT10-AS1, ARHGAP26, ZNF23, LY6K, RPL21, CDK7, PROSER3, PACSIN3, CT62, MTIF2, NPLOC4, CHCHD1,
PTGR3, UBE2K, TOR1A, USP49, C1orf122, SORD, PPP1CB, ARHGAP25, CALB1, ANKRD10, OSGIN2, ROPN1L, TSLIG2, RAD17, DPP3, SCD, GALNT12, OGDH, MMADHC, LIPA, CLASP2, CLEC20A, GSR, BAIAP2L1, ZNF554,
MAN2B2, MRPL12, IRS1, EFTUD2, MTRF1, USP1, CEP290, PLK2, MIER2, ECH1, OGFOD3, PHLPP1, DENND6A, H2AC25, CD36, DCUN1D3, AGO3, CD300LG, DLC1, DEGS1, PCMT1, EEF1AKMT2, GSK3B, AP5S1, ZFTA,
GOT2, ARHGEF11, CDK5RAP3, ABCD1, CHST15, RAB5B, LCA5, LIX1L, SLC75A1, TMEM150B, RASAL2, CACNA1G, RCCD1, PLP2, NUDT9, ABT1, CCDC97, DLGAP4, AAGAB, GLMN, MAMDC2, PDLIM3, TMEM59L, ZNF571, ALG10,
GCG, ARHGEF38, SERPINC1, CISD1, PCDHB9, KCNIP4, TTI2, CHST10, EIF4EBP2, CSF3R, RPS6KA4, ABHD12, RALY, GPC4, HDAC7, ASXL2, HPS5, SMG5, TM2D2, COPG1, TIE1, CARD19, PHF1, ST6GALNAC2, GPR146,
CHRAC1, PTGES3, GPI, HSDL2, RCAN2, EME1, PPP1R1B, LCA5L, TNFRSF10A, SLC49A3, CHAC1, RTEL1, SOD2, KNSTRN, DNAH10, GCM1, MAST3, ARHGEF10, EHD1, TBC1D2, TANC1, ORC4, SLC29A1, ACO2, SPOCK1,
SETDB2, RPS27L, SCNN1B, RAI14, CCDC78, PTPRS, CALML5, IPO11, RNPEP, SNX13, VANGL2, NUP58, LLGL1, DDHD1, GRIN2D, SORBS3, BTBD18, SCAF11, BRD4, TOMM20, GPR17, GET4, LACTB2, FNDC11, POLR3D,
FBXL2, TRNP1, CRY2, LRP10, MZT1, ARVCF, SLC25A32, MTBP, ACE2, CHAF1B, MSMB, ARF5, CLDN3, TRPM3, MARCHF10, DRC4, PCDH19, SIX5, SLC35A2, SEC63, RHOBTB2, HSPA13, RTP3, CYP24A1, MTHFS,
ZNF33B, TSFM, GAS2L3, ACAD11, WT1, STK3, C11orf91, DDA1, MRPS18B, THYN1, PPM1D, FZD5, IMMP1L, PPP1R14B, SNX27, MYD88, GDF3, GATM, SSR2, ZNF425, SRCIN1, TREX1, TMLHE, IL6ST, LIM2,
NUPR1, PNRC2, KRT18, SLC17A6, FAM217B, CATSPERD, RRAGC, MAST1, PNPT1, SAMD4B, ITM2C, RAB15, MGMT, FTCD, UBE3C, NAT1, TRAPPC9, MYLK4, AKR7L, PNCK, GOLGA7, NCAPD2, NIPBL, POT1, MEGF6,
PXT1, CREB3, TMEM114, SERPINB8, E2F6, FBLIM1, ADGRL2, AKAP9, EMX1, SLC19A2, RPF2, CFAP221, CPSF7, ITGAL, SMO, DRAXIN, NBR1, MLLT3, KCNMB4, UFC1, DDX10, CALCOCO1, HSPG2, ACAA1, SNX9,
NXF1, GNB4, DAP3, SSU72, STX16-NPEPL1, SMIM35, PACRGL, NIPSNAP3B, DEK, PRKAG1, ADGRF1, WDR54, ZNF582, PARS2, PTK6, NMT1, FADS1, ELMO1, ZNF891, ALS2, ARFGEF1, H2AC20, KLRG1, PSMC2, TIMM50,
CREBBP, CENPB, PDSS2, PGC, NUDT3, TMEM165, RFX8, CARF, FBXL6, FAT3, TAB3, DAP, NUP62, RFNG, NIN, ANGPTL1, PHAF1, USP13, PLLP, TRIB3, YY1AP1, ARHGEF40, PSMD10, FBLN1, FBXO10,
PLEK2, ALDH9A1, RABGEF1, LGALS2, KDM5A, BASP1, PRDM2, ACOT7, GLRX3, DDX1, CHMP4A, THRA, CRACD, NISCH, SUMF2, SYNE1, ICE2, CCPG1, SLC18B1, RYK, UNC45A, ZCWPW1, PAPSS1, THAP9, PEG10

Transcription factor: SMAD4 (SMAD family member 4)
